# spermatogenic failure 64

Organism: Rattus norvegicus
Source: Rat Genome Database disease ontology annotations
Evidence codes: ISO sequence orthology

A spermatogenic failure characterized by male infertility due to oligoasthenoteratozoospermia or nonobstructive azoospermia that has material basis in homozygous or compound heterozygous mutation in the FBXO43 gene on chromosome 8q22.2.

Genes annotated directly (1):
- Fbxo43 (F-box protein 43): ISO from ClinVar; ISO from OMIM

Identifier: DOID:0112353
Synonyms: SPGF64
Parent terms: is a autosomal recessive disease; is a spermatogenic failure
